GO term: pyrimidine ribonucleotide salvage
Species: Saccharomyces cerevisiae S288C
Database: Gene Ontology annotations
Description: The pathway by which pyrimidine bases or pyrimidine ribonucleosides from pyrimidine nucleotide breakdown are converted back to pyrimidine ribonucleotides. The salvage pathway is important where there is no de novo pyrimidine nucleotide biosynthesis.
Identifier: GO:0010138
Parent terms: is a pyrimidine ribonucleotide biosynthetic process; is a pyrimidine nucleotide salvage
Child terms with annotated genes: UMP salvage (4); CTP salvage (2)
Aspect: biological process
Evidence codes: RCA reviewed computational analysis

Genes annotated directly: involved in, RCA (7):
- URA6 (bifunctional uridylate/adenylate kinase)
- YNK1 (nucleoside diphosphate kinase)
- CDD1 (cytidine deaminase)
- FUR1 (uracil phosphoribosyltransferase)
- URH1 (trifunctional uridine nucleosidase/nicotinamide riboside hydrolase/nicotinic acid riboside hydrolase)
- URK1 (uridine kinase URK1)
- FCY1 (cytosine deaminase)

Further genes annotated to more specific terms (1):
DAS2
